# response to mechanical stimulus

Organism: Sus scrofa
Source: Gene Ontology annotations
Aspect: biological process
Evidence codes: IEA electronic annotation; ISS sequence or structural similarity

Any process that results in a change in state or activity of a cell or an organism (in terms of movement, secretion, enzyme production, gene expression, etc.) as a result of a mechanical stimulus.

Genes annotated directly (3):
- CHI3L1 (chitinase 3 like 1): involved in, IEA; ISS
- LRP11 (LDL receptor related protein 11): involved in, ISS (occurs in amygdala)
- OXT (oxytocin/neurophysin I prepropeptide): involved in, ISS

Genes annotated directly: involved in, IEA (10):
- ATAT1 (alpha tubulin acetyltransferase 1)
- ATR (ATR serine/threonine kinase)
- BDKRB1 (bradykinin receptor B1)
- FBN1 (fibrillin 1)
- KCNK4 (potassium two pore domain channel subfamily K member 4)
- KRT5 (keratin 5)
- PPL (periplakin)
- PTGER4 (prostaglandin E receptor 4)
- SCEL (sciellin)
- SOST (sclerostin)

Further genes annotated to more specific terms (64):
MAP3K1, KCNA1, CAV3, TLR3, CHEK1, FAS, PTPRQ, TEK, PIEZO2, LOC100737977, PKD2L1, TRPA1, PIEZO1, SOX9, IRF1, CHRNA10, ATOH7, MAP3K14, SLC9A1, KIT, TIFAB, BAD, TLR8, PKD2L2, AQP1,
MDK, USP53, GADD45A, NFKB1, CASP2, CD40, BNIP3, F11R, HTT, MAPK3, COL11A1, SLC8A1, PECAM1, RYR2, WHRN, NRXN1, TNFRSF1A, JUP, STRA6, SCN10A, PTN, TMC2, TMC1, KCNQ1, LHFPL5,
CHRNA9, UCN, MAP3K2, TLR7, NEUROG1, LOC100624226, MYD88, TLR5, OTOF, TLR4, PDE2A, TMEM120A, SCN11A, CSRP3

Identifier: GO:0009612
Synonyms: mechanical stimulus response
Parent terms: is a response to external stimulus; is a response to abiotic stimulus
Child terms with annotated genes: mechanosensory behavior (5); response to auditory stimulus (14); response to muscle stretch (5); detection of mechanical stimulus (22); cellular response to mechanical stimulus (31); response to ultrasound (1)
